PI16 (Homo sapiens): relations recorded in curated interaction databases

PI16 interacts with ATP6V0C (IntAct/BioGRID) [PMID 32296183]; PLP1 (IntAct/BioGRID) [PMID 32296183]; STRIT1 (IntAct) [PMID 32296183]; TMBIM6 (IntAct/BioGRID) [PMID 32296183]; TMEM60 (IntAct/BioGRID) [PMID 32296183]; TMEM86A (IntAct/BioGRID) [PMID 32296183]; TRPV2 (IntAct) [PMID 29719613].